# positive regulation of epithelial cell proliferation

Organism: Gallus gallus
Source: Gene Ontology annotations
Aspect: biological process
Evidence codes: IBA biological aspect of ancestor; IDA direct assay; IEA electronic annotation; ISS sequence or structural similarity

Any process that activates or increases the rate or extent of epithelial cell proliferation.

Genes annotated directly (8):
- ERBB3 (erb-b2 receptor tyrosine kinase 3): involved in, IBA
- WNT3A (Wnt family member 3A): involved in, IDA (occurs in somite; occurs in dermomyotome; occurs in myotome) PMID:15110715
- EGFR (epidermal growth factor receptor): involved in, IBA; IEA
- ERBB2 (erb-b2 receptor tyrosine kinase 2): involved in, IBA; IEA
- NME2 (NME/NM23 nucleoside diphosphate kinase 2): involved in, ISS
- ERBB4 (erb-b2 receptor tyrosine kinase 4): involved in, IBA
- EPGN (epithelial mitogen): involved in, ISS; IEA
- YAP1 (Yes associated protein 1): involved in, IBA; IEA

Genes annotated directly: involved in, IEA (16):
A0A8V0ZVA9, BMP4, BMP5, BMP6, FGF10, HRAS, IGF1, KDR, MYC, NR4A3, OSR1, PAX2, PKHD1, SOX9, TCF7L2, TGFA

Further genes annotated to more specific terms (40):
- ADAM17 (ADAM metallopeptidase domain 17)
- AGGF1 (angiogenic factor with G-patch and FHA domains 1)
- AGTR1 (angiotensin II receptor type 1)
- AKT3 (AKT serine/threonine kinase 3)
- CDC42 (cell division cycle 42)
- EGF (epidermal growth factor)
- EGR3 (early growth response 3)
- EXTL3 (exostosin like glycosyltransferase 3)
- F3 (coagulation factor III, tissue factor)
- FGFBP1 (fibroblast growth factor binding protein 1)
- FGFR1 (fibroblast growth factor receptor 1)
- FLT4 (fms related tyrosine kinase 4)
- FZD7 (frizzled class receptor 7)
- GATA2 (GATA binding protein 2)
- GDF2 (growth differentiation factor 2)
- HMGB2 (high mobility group box 2)
- HMOX1 (heme oxygenase 1)
- IL10 (interleukin 10)
- ITGA4 (integrin subunit alpha 4)
- ITGB3 (integrin subunit beta 3)
- JCAD (junctional cadherin 5 associated)
- MYDGF (myeloid derived growth factor)
- NOTCH2 (notch 2)
- NR4A1 (nuclear receptor subfamily 4 group A member 1)
- NRAS (neuroblastoma RAS viral oncogene homolog)
- NUS1 (NUS1 dehydrodolichyl diphosphate synthase subunit)
- PDCD6 (programmed cell death 6)
- PIK3CD (phosphatidylinositol-4,5-bisphosphate 3-kinase catalytic subunit delta)
- PLCG1 (phospholipase C gamma 1)
- PPP1R16B (protein phosphatase 1 regulatory subunit 16B)
- PRKCA (protein kinase C alpha)
- PRKD1 (protein kinase D1)
- PTPRN (protein tyrosine phosphatase, receptor type N)
- SAAL1 (serum amyloid A like 1)
- SCG2 (secretogranin II)
- SIRT1 (sirtuin 1)
- SOX11 (SRY-box 11)
- STXBP4 (syntaxin binding protein 4)
- TNFAIP3 (TNF alpha induced protein 3)
- VEGFA (vascular endothelial growth factor A)

Identifier: GO:0050679
Synonyms: up regulation of epithelial cell proliferation; up-regulation of epithelial cell proliferation; upregulation of epithelial cell proliferation
Parent terms: is a positive regulation of cell population proliferation; is a regulation of epithelial cell proliferation
Regulates: positively regulates epithelial cell proliferation
Child terms with annotated genes: positive regulation of endothelial cell proliferation (34); positive regulation of keratinocyte proliferation (5); positive regulation of urothelial cell proliferation (1); positive regulation of epithelial cell proliferation involved in wound healing (1); positive regulation of epithelial cell proliferation involved in lung morphogenesis (1); positive regulation of synoviocyte proliferation (1); positive regulation of type B pancreatic cell proliferation (1); positive regulation of hepatocyte proliferation (1); positive regulation of lens epithelial cell proliferation (1)
